Set: POTEH-AS1
Species: Homo sapiens
Database: Enrichr library lncHUB lncRNA Co-Expression
Set type: genes whose expression correlates most with the named gene across public RNA-seq samples
Resource: https://amp.pharm.mssm.edu/lnchub/

Genes (100):
TRPM4 OR51E2 TRIM36 ABCC4 PABPC1L2A KLK3 SLC4A4 PNPLA7 MTARC1 FAAH VTI1B ANO7 FOLH1 ZNF613 CREB3L4 TSPAN1 GLB1L2 MIPEP PRAC2 PIGH LMAN1L NWD1 C1QTNF9 CPNE4 ARG2
MESP1 NCAPD3 ENDOD1 SORD BBS4 ADRB1 H2AJ POTEM ZNF350 ZNF761 DHRS7 PPP3CA ERGIC1 STEAP2 GLB1L3 KLK4 HOXB13 CHRNA2 CAB39L MON1B CAMKK2 FBXO25 SLC2A12 PGM3 SLC30A4
TRPV6 NAAA MCCC2 POTEG YIPF1 POTEH RNF41 TBPL1 PCNX4 NLRP8 TMEFF2 TXNDC16 FAM3B PABPC1L2B PMEPA1 GOLM1 SPDEF TUT7 BEND4 SLC45A3 NKX3-1 ENTPD5 CHRM1 DMXL1 ALDH1A3
MIOS CANT1 STEAP1 C1QTNF9B RCAN3 NANS TMPRSS2 SMS RWDD2A H2BC21 TRPM8 PLPP6 SEC22C RAB3B ARHGAP6 PDLIM5 RABEP2 ACP3 RDH11 TRIM68 ADPRM SPON2 TBL1Y PRIM2 PAK1IP1
